biotin--[biotin carboxyl-carrier protein] ligase activity
Bos taurus, Gene Ontology annotations

Catalysis of the reaction: ATP + biotin + L-lysyl-[protein] = AMP + diphosphate + H+ + N(6)-biotinyl-L-lysyl-[protein].

Identifier: GO:0004077
Synonyms: biotin-protein ligase activity
Parent terms: is a ligase activity, forming carbon-nitrogen bonds; is a catalytic activity, acting on a protein
Aspect: molecular function
Evidence codes: IEA electronic annotation

Genes annotated directly (1):
- HLCS (holocarboxylase synthetase): enables, IEA
